sarcomere
Danio rerio, Gene Ontology annotations

The repeating unit of a myofibril in a muscle cell, composed of an array of overlapping thick and thin filaments between two adjacent Z discs.

Identifier: GO:0030017
Parent terms: is a cellular anatomical structure; part of myofibril
Child terms with annotated genes: striated muscle thin filament (18); A band (22); I band (43)
Aspect: cellular component
Evidence codes: IBA biological aspect of ancestor; IEA electronic annotation; ISS sequence or structural similarity

Genes annotated directly (4):
- syne1a (spectrin repeat containing, nuclear envelope 1a): is active in, IBA | located in, IEA
- abraa (actin binding Rho activating protein a): is active in, IBA | located in, IEA
- si:dkey-29b11.3 (si:dkey-29b11.3): is active in, IBA | located in, IEA
- adprhl1 (ADP-ribosylhydrolase like 1): located in, ISS; IEA

Genes annotated directly: located in, IEA (14):
- arhgef25a (Rho guanine nucleotide exchange factor 25a)
- cavin4a (caveolae associated protein 4a)
- ccdc141 (coiled-coil domain containing 141)
- dctn4 (dynactin 4)
- lmod1b (leiomodin 1b (smooth muscle))
- mtm1 (myotubularin 1)
- mtmr12 (myotubularin related protein 12)
- myh7l (myosin heavy chain 7-like)
- myom1b (myomesin 1b)
- pkd2 (polycystic kidney disease 2)
- pyroxd1 (pyridine nucleotide-disulphide oxidoreductase domain 1)
- styxl2 (serine/threonine/tyrosine interacting like 2)
- syne1b (spectrin repeat containing, nuclear envelope 1b)
- ttn.1 (titin, tandem duplicate 1)

Further genes annotated to more specific terms (71):
bag3, casq1a, casq1b, cbfb, desma, dst, fermt2, fhl1a, gatad1, kbtbd13a, kcnn1a, kcnn1b, kcnn2, kcnn3, klhl40a, klhl40b, klhl41a, klhl41b, ldb3a, ldb3b, lims1, lmod1a, lmod2a, lmod2b, lmod3,
lrrc39, mybpc2a, mybpc2b, mybpha, myom1a, myom2a, myot, myoz1b, myoz2b, myoz3a, neb, nexn, nrap, obscna, palld, pdlim2, pdlim3b, pdlim7, polr2m, ppp1r12a, ryr1b, smn1, smyd1a, spega, sptbn1,
sptbn4b, synpo2a, synpo2b, synpo2lb, tcap, tnnc2.1, tnni1a, tnni1c, tnni1d, tnni2a.1, tnni2a.2, tnni2a.4, tnni2b.1, tnni4a, tnni4b.1, tnnt2b, tnnt2e, tnnt3a, tnnt3b, unc45b, wu:fc13h05
